Organism: Homo sapiens
Source: Enrichr library Rare Diseases AutoRIF Gene Lists
Set type: genes associated with a disease
Resource: https://amp.pharm.mssm.edu/geneshot/

Genes (283):
CREB3, RET, SETD2, BAD, AMACR, FLI1, KMT2D, MIF, PLAG1, STAT6, TIMP2, MKNK2, TPM3, FEV, EDA, REN, TEC, TG, CTAG2, NFKB1, PTX3, KY, HIF1A, PDCD1, KIT,
CXCL8, SSX2, WLS, YEATS4, EIF3M, CASP3, ERBB3, PHF1, THBS1, MDM2, GAL, PRCC, DIO3, DYRK2, ETV6, MEN1, FGF23, S100B, CHMP2B, WNT1, MKI67, UCP1, DUX4, TERT, FBLN2,
COL1A1, ATF1, CTLA4, FGFR1, GEM, TLE5, PGF, CCL3, AIDA, FAS, ZFTA, MPI, PTPN1, FLT4, ZIC1, IGF2, MUC1, TP53, CCNB3, PTS, MAGEA1, C6, PIK3CA, SOX10, MIP,
JUND, OGA, CD68, TNF, TLCD3A, PTEN, APC, FLT1, FBXW7, YBX1, CAVIN2, POR, EBP, BRAF, ARID1A, CCND2, HNRNPC, MAGEA9, BIRC5, FGF2, H2AX, AFP, SSX1, COL14A1, E2F4,
NODAL, COL2A1, AXL, CEBPB, MTOR, MYF5, BCL2L13, CHIA, COIL, TCF12, H3-3A, ZNF217, PYROXD2, RAD51, CDKN1A, NFIB, IGF1R, AHRR, CD99, RCBTB1, CCNA2, TRIO, CEBPA, SKI, MCF2,
THBS2, CHSY1, CTAG1B, RBL2, BCOR, PATZ1, CAV1, HOXC13, FOXM1, FGF8, NFKBIZ, BAX, FGFR4, NCOA2, E2F1, SMARCA2, TAF15, MOS, TGFBR3, NNAT, APOB, TSC2, PDPN, DDIT3, PDGFA,
TOP2A, HLA-A, CCL2, FGFR2, COL11A2, DMRT2, SRC, CDKN2A, MAL, CDKN1B, CHI3L1, FN1, ERG, GALE, VEGFA, PRG4, CCL5, HDAC2, CREB3L2, NRL, PRAME, SPARC, CD274, MAGEA3, CD36,
SOX11, GNAS, SP1, BCL2, NOTCH1, VEGFB, PLA2G4A, CDK4, MYC, ATRX, CXCL12, AGT, ASL, PDGFB, MMP2, SS18, NR4A3, INS, ZEB1, EXTL3, C2, C3, GPI, PDGFRB, LCN2,
TRIM71, EWSR1, PBRM1, ALK, CDK2, FGFR3, VGLL3, STS, EGFR, FUS, SERPINE1, ABL1, NPM3, EIF4E, MPG, TSN, IL4R, CDK6, SPEG, AGA, DLK1, GAN, HMGA1, GCA, ACRBP,
PTER, NF2, RELA, MIB1, PTK2, MED12, SRSF2, ANO1, AKT1, RB1, RHO, CXCR4, CDKN1C, WT1, HNRNPA2B1, OSCAR, MRTFB, FABP4, MGMT, TTPA, TPTE, PDGFRA, ICAM1, ETV1, PGP,
VIP, ERCC1, PRPH, TSPAN31, POLI, CTNNB1, NR0B1, USP6, SMARCA4, CSK, PCNA, CIC, KDR, CD34, MSX1, SRI, DAXX, PLA2G4C, EGF, NF1, IL6, LARS1, MYOD1, SMARCB1, CCS,
TIMP1, PML, SOX2, HMGA2, CPM, JAZF1, C7, HLA-DRB1

Gene list: Myxoid liposarcoma
